Organism: Homo sapiens
Source: Harmonizome dataset GWAS Catalog SNP-Phenotype Associations
Set type: phenotype
Association: gene-phenotype associations by manual GWAS curation
Measurement: genetic association by data aggregation from genome-wide association and other genetic association studies

Genes (12):
- CASR (calcium sensing receptor)
- CYP24A1 (cytochrome P450 family 24 subfamily A member 1)
- DGKD (diacylglycerol kinase delta)
- CARS1 (cysteinyl-tRNA synthetase 1)
- GCKR (glucokinase regulator)
- LOC101929414
- WDR81 (WD repeat domain 81)
- ARID1B (AT-rich interaction domain 1B)
- CD109 (CD109 molecule)
- PYGB (glycogen phosphorylase B)
- RGS14 (regulator of G protein signaling 14)
- OFCC1 (orofacial cleft 1 candidate 1 (pseudogene))

Set: Calcium levels
Is a quantification of calcium, typically in serum. Calcium (Ca2+) plays a pivotal role in the physiology and biochemistry of organisms and the cell. It plays an important role in signal transduction pathways, where it acts as a second messenger, in neurotransmitter release from neurons, contraction of all muscle cell types, and fertilization. Many enzymes require calcium ions as a cofactor, those of the blood-clotting cascade being notable examples. Extracellular calcium is also important for maintaining the potential difference across excitable cell membranes, as well as proper bone formation. (Experimental Factor Ontology, EFO_0004838)
Link: https://www.ebi.ac.uk/gwas/search?query=Calcium levels
